Disease: Metaphyseal chondrodysplasia, Schmid type
Species: Homo sapiens
Database: Orphanet rare diseases and associated genes
Description: Schmid metaphyseal chondrodysplasia is a rare disorder characterized by moderately short stature with short limbs, coxa vara, bowlegs and an abnormal gait.
Identifier: ORPHA:174
Parent terms: is a Multiple metaphyseal dysplasia

Associated genes (1):
- COL10A1 (collagen type X alpha 1 chain): disease-causing germline mutation(s), PMID:17403716
